epinephrine metabolic process (GO:0042414)
Mus musculus, miEAA, GO Annotations indirect mature

microRNAs (9):
- mmu-miR-466m-3p
- mmu-miR-124-3p
- mmu-miR-466o-3p
- mmu-miR-15a-5p
- mmu-miR-1b-5p
- mmu-miR-466f-3p
- mmu-miR-466b-3p
- mmu-miR-466c-3p
- mmu-miR-466p-3p
